nutrient reservoir activity
Arabidopsis thaliana, Gene Ontology annotations

Functions in the storage of nutritious substrates.

Identifier: GO:0045735
Parent terms: is a molecular_function
Aspect: molecular function
Evidence codes: IBA biological aspect of ancestor; IDA direct assay; IEA electronic annotation

Genes annotated directly (5):
- AT1G03890 (RmlC-like cupins superfamily protein): enables, IDA PMID:12417707; IEA; IBA
- CRA1 (RmlC-like cupins superfamily protein): enables, IDA PMID:12417707; IEA; IBA
- CRU2 (cruciferin 2): enables, IDA PMID:12417707; IEA; IBA
- CRU3 (cruciferin 3): enables, IDA PMID:12417707; IEA; IBA
- PAP85 (cupin family protein): enables, IBA

Genes annotated directly: enables, IEA (7):
- SESA5 (seed storage albumin 5)
- SESA2 (seed storage albumin 2)
- SESA1 (seed storage albumin 1)
- SESA3 (seed storage albumin 3)
- AT2G28680 (RmlC-like cupins superfamily protein)
- SESA4 (seed storage albumin 4)
- AT1G07750 (RmlC-like cupins superfamily protein)
